Capillary Malformation-Arteriovenous Malformation 1
Rattus norvegicus, Rat Genome Database disease ontology annotations

Identifier: DOID:9008640
Synonyms: CMAVM1
Parent terms: is a Capillary Malformation-Arteriovenous Malformation
Evidence codes: ISO sequence orthology

Genes annotated directly (2):
- Pik3ca (phosphatidylinositol-4,5-bisphosphate 3-kinase, catalytic subunit alpha): ISO from ClinVar
- Rasa1 (RAS p21 protein activator 1): ISO from OMIM; ISO from ClinVar PMID:22200646
